Organism: Homo sapiens
Source: Enrichr library Rare Diseases AutoRIF Gene Lists
Set type: genes associated with a disease
Resource: https://amp.pharm.mssm.edu/geneshot/

Genes (41):
ATP2B1, CA2, CALB1, CD59, CYP11A1, CYP17A1, CYP19A1, CYP21A2, EGF, ESR1, FGFR2, FOXL2, GAA, GHRH, HBA1, HSD3B2, IGF1, IGFBP3, INHA, LARS1, MARCO, MYC, POMC, POR, PRKN,
PRL, PTGS2, PURA, RSPO1, SF1, SHOX, SOX10, SOX9, SRY, TERT, TG, TRH, TRPV5, TRPV6, WNT4, WT1

Set: Aromatase deficiency
